# Interneuron, Cerebellum, Medulloblastoma

Organism: Homo sapiens
Source: CellMarker 2.0
Tissue: Cerebellum
Condition: Medulloblastoma

Marker genes (1):
- PAX2 (paired box 2): experiment (PMID 30862721)

Cell Ontology: CL:0000099
Papers: MYC Drives Group 3 Medulloblastoma through Transformation of Sox2 + Astrocyte Progenitor Cells. Cancer research 2019 (PMID 30862721)
